Organism: Drosophila melanogaster
Source: Gene Ontology annotations
Aspect: biological process
Evidence codes: IBA biological aspect of ancestor; IDA direct assay; IEA electronic annotation; IMP mutant phenotype; ISS sequence or structural similarity

Genes annotated directly (13):
- Lgr1 (Leucine-rich repeat-containing G protein-coupled receptor 1): involved in, IDA PMID:25064813; IBA
- AdoR (Adenosine receptor): involved in, IDA PMID:22353178; IBA
- Octbeta1R (Octopamine beta1 receptor): involved in, IDA PMID:15816867; IDA PMID:15998303
- Ilp8 (Insulin-like peptide 8): involved in, IMP PMID:26429885
- Ac3 (Adenylate cyclase 3): involved in, IBA; IEA
- rut (rutabaga): involved in, IMP PMID:20188656; IBA
- DopEcR (Dopamine/Ecdysteroid receptor): involved in, IDA PMID:15987944
- Pdf (Pigment-dispersing factor): involved in, IDA PMID:16242407; IDA PMID:19592252
- Octbeta2R (Octopamine beta2 receptor): involved in, IDA PMID:15998303; IEA; ISS PMID:15998303
- Octbeta3R (Octopamine beta3 receptor): involved in, IDA PMID:15998303; ISS PMID:15998303
- Pdfr (Pigment-dispersing factor receptor): involved in, IDA PMID:16242407; IEA
- Dh31 (Diuretic hormone 31): involved in, IDA PMID:19592252
- Lgr3 (Leucine-rich repeat-containing G protein-coupled receptor 3): involved in, IDA PMID:25064813; IMP PMID:26429885; IBA

Genes annotated directly: involved in, IBA (21):
- ACXC (Adenylyl cyclase X C)
- CG12069 (uncharacterized protein)
- Pka-R2 (Protein kinase, cAMP-dependent, regulatory subunit type 2)
- Pka-C1 (Protein kinase, cAMP-dependent, catalytic subunit 1)
- CG7497 (uncharacterized protein)
- ACXD (Adenylyl cyclase X D)
- CG32301 (uncharacterized protein)
- CG32305 (uncharacterized protein)
- Ac76E (Adenylyl cyclase 76E)
- ACXE (Adenylyl cyclase X E)
- Pka-C2 (Protein kinase, cAMP-dependent, catalytic subunit 2)
- rk (rickets)
- Pka-R1 (Protein kinase, cAMP-dependent, regulatory subunit type 1)
- ACXA (Adenylyl cyclase X A)
- Ac78C (Adenylyl cyclase 78C)
- ACXB (Adenylyl cyclase X B)
- Pka-C3 (Protein kinase, cAMP-dependent, catalytic subunit 3)
- Ac13E (Adenylyl cyclase 13E)
- Lgr4 (Leucine-rich repeat-containing G protein-coupled receptor 4)
- CG43373 (uncharacterized protein)
- CG44153 (uncharacterized protein)

Further genes annotated to more specific terms (8):
- 5-HT7 (5-hydroxytryptamine (serotonin) receptor 7)
- CG12290 (uncharacterized protein)
- Dop1R1 (Dopamine 1-like receptor 1)
- Dop1R2 (Dopamine 1-like receptor 2)
- Galphaf (G protein alpha subunit f)
- Galphas (G protein alpha subunit s)
- TyrR (Tyramine receptor)
- TyrRII (Tyramine receptor II)

GO term: adenylate cyclase-activating G protein-coupled receptor signaling pathway
A G protein-coupled receptor signaling pathway in which the signal is transmitted via the activation of adenylyl cyclase activity which results in an increase in the intracellular concentration of cyclic AMP (cAMP). This pathway is negatively regulated by phosphodiesterase, which cleaves cAMP and terminates the signaling.
Identifier: GO:0007189
Synonyms: adenylate cyclase-activating GPCR signaling pathway; G protein signaling, adenylate cyclase activating pathway; G protein signaling, adenylyl cyclase activating pathway; G protein signalling, adenylate cyclase activating pathway; G protein signalling, adenylyl cyclase activating pathway; G-protein signaling, adenylate cyclase activating pathway
Parent terms: is a adenylate cyclase-modulating G protein-coupled receptor signaling pathway
Child terms with annotated genes: adenylate cyclase-activating dopamine receptor signaling pathway (4); adenylate cyclase-activating serotonin receptor signaling pathway (1); adenylate cyclase-activating adrenergic receptor signaling pathway (8)
